microRNA set: Acvr1b
Species: Mus musculus
Database: miEAA, NPInter mature

microRNAs (31):
- mmu-miR-101b-3p
- mmu-miR-106a-5p
- mmu-miR-106b-3p
- mmu-miR-1192
- mmu-miR-153-3p
- mmu-miR-15b-3p
- mmu-miR-17-3p
- mmu-miR-184-3p
- mmu-miR-186-3p
- mmu-miR-1906
- mmu-miR-1949
- mmu-miR-20a-3p
- mmu-miR-20b-3p
- mmu-miR-299a-3p
- mmu-miR-31-3p
- mmu-miR-329-3p
- mmu-miR-337-3p
- mmu-miR-342-3p
- mmu-miR-362-3p
- mmu-miR-377-3p
- mmu-miR-448-3p
- mmu-miR-463-3p
- mmu-miR-466i-3p
- mmu-miR-495-3p
- mmu-miR-582-3p
- mmu-miR-6383
- mmu-miR-664-3p
- mmu-miR-667-3p
- mmu-miR-674-3p
- mmu-miR-742-3p
- mmu-miR-93-3p
